Organism: Candida albicans SC5314
Source: Gene Ontology annotations
Aspect: biological process
Evidence codes: IBA biological aspect of ancestor; IEA electronic annotation; IGI genetic interaction; IMP mutant phenotype; ISS sequence or structural similarity; NAS non-traceable author statement

Genes annotated directly (15):
- YST1 (40S ribosomal protein uS2): acts upstream of or within, IGI with SGD:S000003446, SGD:S000004038 PMID:9579059; IEA
- RPP2B (ribosomal protein P2): acts upstream of or within, IEA; ISS PMID:15182941
- RPP1A (ribosomal protein P1): acts upstream of or within, ISS PMID:15182941
- SSB1 (Hsp70 family ATPase): acts upstream of or within, IGI with SGD:S000002388 PMID:11130864
- RPL32 (60S ribosomal protein eL32): acts upstream of or within, IGI with SGD:S000000188 PMID:20949076; IEA
- RPP1B (ribosomal protein P1 beta): acts upstream of or within, ISS PMID:15182941
- RPL38 (60S ribosomal protein eL38): acts upstream of or within, NAS PMID:15470236; IEA
- RPS1 (40S ribosomal protein eS1): acts upstream of or within, IEA; ISS PMID:7868597 | involved in, IBA
- RPL6 (60S ribosomal protein eL6): acts upstream of or within, NAS PMID:15470236; IEA
- RPP2A (ribosomal protein P2 alpha): acts upstream of or within, IEA; ISS PMID:15182941
- GAR1 (H/ACA snoRNP pseudouridylase subunit): acts upstream of or within, IMP PMID:41105619
- RPS17B (40S ribosomal protein eS17): acts upstream of or within, NAS PMID:15470236; IEA
- MRPS9 (mitochondrial 37S ribosomal protein uS9m): acts upstream of or within, IEA; ISS PMID:10029992
- RPL28 (60S ribosomal protein uL15): acts upstream of or within, NAS PMID:15470236; IEA
- RPS14B (40S ribosomal protein uS11): acts upstream of or within, NAS PMID:15470236; IEA | involved in, IBA

Genes annotated directly: acts upstream of or within, IEA (89):
RPS24 GCD2 RPS15 RPL20B CAALFM_C100980WA RPS13 CAALFM_C201030WA RPL9B RPL43A CAALFM_C500130CA CAALFM_CR08480CA MRPL10 MRP17 RPL2 CAALFM_C101580WA RPL19A RPS30 RPS26A MRPL33 RPS6A RPL42 RPL5 MRP21 RPL23A RPL35
RPS9B MRP7 RPS20 MRPL8 RPL29 CAALFM_C300450CA RPS7A CAALFM_C306240CA CAALFM_CR01370CA CAALFM_C404390WA RPS19A RPL17B RPL10A RPL25 RPL15A CAALFM_C501050CA RPL39 YML6 RPL13 RPL27A GUS1 CAALFM_C400660WA MRPL6 CAALFM_C106470WA RPL4B
CAALFM_CR00490WA RPS18 RPS22B RPL18 CAALFM_C501540WA RPL14 GLN4 RPL40B CAALFM_CR07320CA RPL21A IMG2 RPS16A RPS3 CAALFM_C106890CA CAALFM_C202270CA CAALFM_CR04580WA RPS12 CAALFM_C500030WA RPL16A UBI3 CAALFM_C104370CA RPS22A RPL37B CAALFM_C207030CA CAALFM_C102330CA
CAALFM_C307390CA RPS21B CAALFM_C205410WA CAALFM_C500320WA RSM22 CAALFM_C104820CA RPS28B RPS8A CAALFM_CR08400CA MRP20 CAALFM_C701020CA CAALFM_C205710CA CAALFM_CR07760WA CAALFM_C603730CA

Genes annotated directly: acts upstream of or within, IEA | involved in, IBA (22):
- RPS23A (40S ribosomal protein uS12)
- RPL10 (60S ribosomal protein uL16)
- RPS4A (40S ribosomal protein eS4)
- RPS42 (40S ribosomal protein eS4)
- CAALFM_C601980CA (mitochondrial 37S ribosomal protein YmS18)
- CAALFM_C110470WA (mitochondrial 37S ribosomal protein uS5m)
- RPL12 (60S ribosomal protein uL11)
- RPS21 (40S ribosomal protein uS5)
- MRPL40 (mitochondrial 54S ribosomal protein YmL40)
- CAALFM_CR03950WA (uncharacterized protein)
- CAALFM_C106070WA (mitochondrial 37S ribosomal protein uS12m)
- RPS5 (40S ribosomal protein uS7)
- RPL3 (60S ribosomal protein uL3)
- CAALFM_C403410WA (mitochondrial 54S ribosomal protein uL22m)
- RPS27 (40S ribosomal protein eS27)
- MRP2 (mitochondrial 37S ribosomal protein uS14m)
- RPS27A (40S ribosomal protein eS27)
- CAALFM_C207680WA (mitochondrial 54S ribosomal protein uL5m)
- CAALFM_C207190CA (mitochondrial 54S ribosomal protein bL12m)
- CAALFM_C505250CA (mitochondrial 37S ribosomal protein uS7m)
- RPL11 (60S ribosomal protein uL5)
- MRPL19 (mitochondrial 54S ribosomal protein uL11m)

Genes annotated directly: involved in, IBA (5):
CAALFM_C404820CA, CAALFM_C704260WA, MRPL27, SUP35, TEF1

Further genes annotated to more specific terms (271):
CAALFM_C307420WA, tM(CAU)4, MSW1, tG(UCC)3mt, tN(GUU)5mt, MES1, tK(UUU)3, tS(UGA)1, tE(UUC)8mt, CAM1, tR(ACG)1, tR(ACG)2, tK(UUU)5, CAALFM_C504900CA, TEF4, tY(GUA)2, tD(GUC)3, tG(GCC)6, tE(UUC)2, RLI1, tQ(CUG)1, CAALFM_C112610WA, tK(UUU)4, CAALFM_C703660CA, CAALFM_CR03350CA,
TIF34, tT(UGU)3mt, CAALFM_C301520CA, GCN3, tR(UCU)5, CAALFM_CR03110WA, tG(GCC)5, ALA1, tS(AGA)4, RDN58, tN(GUU)4, tA(AGC)4, tK(UUU)7mt, tA(UGC)2, tV(AAC)4, tH(GUG)4mt, tW(UCA)1mt, tR(ACG)3mt, tS(GCU)1, CAALFM_C113030CA, TIF4631, tD(GUC)2, CAALFM_C600390WA, tC(GCA)2, RDN25,
tT(UGU)4mt, tR(CCU)1, GCD1, CAM1-1, CAALFM_C406170CA, tE(UUC)5, EIF4E, TYS1, RPP0, CAALFM_C105400CA, tG(UCC)2, GCD6, CAALFM_CR01820WA, tD(GUC)7, GIR2, tP(UGG)5, CAALFM_C103280WA, ILS1, tY(GUA)4, FRS1, tS(AGA)2, tA(AGC)7, TIF5, EFT2, SES1,
tN(GUU)2, SUI3, tS(UGA)3, CAALFM_C206260WA, tS(CGA)1, TIF3, tA(AGC)2, tA(UGC)1, TIF11, THS1, CAALFM_C504290CA, MSM1, tE(UUC)1, DPS1-1, DED81, NIP1, CAALFM_C205300CA, CAALFM_C400770CA, CAALFM_C503290CA, tV(AAC)2, MRPL36, tS(AGA)1, tP(UGG)2, tH(GUG)1, tC(GCA)3mt,
tD(GUC)5, tR(UCU)4, CAALFM_C703640CA, tA(AGC)3, tV(UAC)1, ERF1, tM(CAU)3, tA(AGC)1, IFM1, CAALFM_C204790CA, tS(UGA)2, tG(GCC)2, ANB1, tL(CAA)2, tP(UGG)4, tL(UAA)5, CAALFM_C504710WA, CAALFM_C101530CA, tN(GUU)1, tL(UAA)6mt, tP(UGG)6mt, tL(CAA)1, CAALFM_C601050WA, RPG1A, VAS1,
tL(AAG)2, ASC1, DED1, tG(GCC)4, tL(CAA)3, tA(AGC)5, tT(AGU)4, tP(UGG)3, tL(CAA)4, tI(AAU)5, CAALFM_C207610CA, tV(CAC)1, tS(AGA)3, SUI1, tQ(UUG)5, tL(AAG)1, tT(AGU)1, TIF35, tI(AAU)3, tR(UCU)6mt, tS(UGA)4mt, tF(GAA)5, tT(UGU)2, FRS2, tY(GUA)6mt,
tL(UAA)7mt, NAM2, CAALFM_C602460CA, tE(UUC)7, CAALFM_C109350WA, HCR1, tF(GAA)1, CDC60, tK(UUU)6mt, CAALFM_C105610WA, tN(GUU)3, tG(GCC)1, CAALFM_CR03330WA, tE(UUC)6, tE(UUC)3, tT(AGU)3, CAALFM_CR03400WA, tK(UUU)2, tR(UCU)2, GRS1, tM(CAU)2, MST1, RRNS, MEF2, CAALFM_CR04150WA,
tS(CAG)1, tP(AGG)1, CAALFM_C113060CA, CAALFM_C700490CA, tL(CAA)6, CAALFM_C601350WA, tV(AAC)3, tV(AAC)1, WRS1, tQ(UUG)6mt, tF(GAA)2, tF(GAA)6mt, tL(UAG)1mt, SIS1, tV(AAC)6, tP(UGG)1, HTS1, CAALFM_C111880WA, tT(UGU)1, tE(UUC)9mt, tQ(UUG)4, tR(UCU)1, tY(GUA)5mt, TUF1, tD(GUC)6,
tL(UAA)1, tE(CUC)1, tH(GUG)3, tI(GAU)1mt, tD(GUC)8mt, CEF3, DOM34, TIF33, CAALFM_C102430CA, tS(GCU)3mt, KRS1, RDN5, tL(UAA)4, RRNL, tV(UAC)2mt, tI(UAU)1, tI(AAU)2, tI(AAU)4, ACO2, tI(AAU)1, FUN12, tM(CAU)6mt, tV(AAC)5, SUI2, MSF1,
tG(UCC)1, TIF, tQ(UUG)1, tD(GUC)4, ARC1, tH(GUG)5mt, CAALFM_C112240CA, TEF2, tC(GCA)1, EFB1, tT(AGU)6, tK(UUU)1, tF(GAA)3, tL(UAA)2, DRG1, tY(GUA)1, GCD11, MSK1, CAALFM_C104030WA, tM(CAU)1, tT(CGU)1, PRT1, tG(CCC)1, tY(GUA)3, tG(GCC)3,
GCD7, tL(CAA)5, tM(CAU)5mt, CAALFM_C502660CA, tW(CCA)2, tF(GAA)4, tQ(UUG)3, tR(CCG)1, tA(UGC)3mt, tS(GCU)2, tL(UAA)3, PRS, RPL24A, tW(CCA)1, CAALFM_C108520CA, tE(UUC)4, tR(UCU)3, tK(CUU)2, tK(CUU)1, CAALFM_C101900CA, CAALFM_C307400WA

GO term: translation
The cellular metabolic process in which a protein is formed, using the sequence of a mature mRNA or circRNA molecule to specify the sequence of amino acids in a polypeptide chain. Translation is mediated by the ribosome, and begins with the formation of a ternary complex between aminoacylated initiator methionine tRNA, GTP, and initiation factor 2, which subsequently associates with the small subunit of the ribosome and an mRNA or circRNA. Translation ends with the release of a polypeptide chain from the ribosome.
Identifier: GO:0006412
Synonyms: protein translation
Parent terms: is a macromolecule biosynthetic process; is a protein metabolic process; part of protein biosynthetic process
Child terms with annotated genes: cytoplasmic translation (194); translational initiation (38); translational elongation (176); translational termination (6); tRNA aminoacylation for protein translation (36); mitochondrial translation (64); maintenance of translational fidelity (1)
